glutamate-cysteine ligase activity
Canis lupus familiaris, Gene Ontology annotations

Catalysis of the reaction: L-cysteine + L-glutamate + ATP = L-gamma-glutamyl-L-cysteine + ADP + 2 H+ + phosphate.

Identifier: GO:0004357
Parent terms: is a acid-amino acid ligase activity
Aspect: molecular function
Evidence codes: IBA biological aspect of ancestor; IEA electronic annotation

Genes annotated directly (2):
- GCLC (glutamate-cysteine ligase catalytic subunit): enables, IEA; IBA
- GCLM (glutamate-cysteine ligase modifier subunit): contributes to, IEA
